lysophospholipid translocation (GO:0140329)
Homo sapiens, miEAA, GO Annotations indirect mature

microRNAs (47):
hsa-miR-764, hsa-miR-519d-3p, hsa-miR-18a-3p, hsa-miR-302e, hsa-miR-6506-5p, hsa-miR-302b-3p, hsa-miR-93-5p, hsa-miR-20a-5p, hsa-miR-106a-5p, hsa-miR-5186, hsa-miR-20b-5p, hsa-miR-4691-3p, hsa-miR-4707-3p, hsa-miR-17-5p, hsa-miR-150-5p, hsa-miR-520g-3p, hsa-miR-449b-3p, hsa-miR-302a-3p, hsa-miR-106b-5p, hsa-miR-125a-3p, hsa-miR-7107-5p, hsa-miR-4731-5p, hsa-miR-619-5p, hsa-miR-1913, hsa-miR-520a-3p,
hsa-miR-4252, hsa-miR-5089-5p, hsa-miR-508-5p, hsa-miR-5589-5p, hsa-miR-3934-5p, hsa-miR-520h, hsa-miR-1234-3p, hsa-miR-373-3p, hsa-miR-186-3p, hsa-miR-526b-3p, hsa-miR-6778-3p, hsa-miR-520d-3p, hsa-miR-372-3p, hsa-miR-520c-3p, hsa-miR-302c-3p, hsa-miR-302d-3p, hsa-miR-520e-3p, hsa-miR-4793-3p, hsa-miR-7703, hsa-miR-520b-3p, hsa-miR-324-3p, hsa-miR-512-3p
